Limb muscle weakness
Homo sapiens, Human Phenotype Ontology gene annotations

Reduced strength and weakness of the muscles of the arms and legs.

Identifier: HP:0003690
Synonyms: Limb weakness
Parent terms: is a Muscle weakness; is a Abnormal appendicular muscle morphology
Child terms with annotated genes: Upper limb muscle weakness (172); Lower limb muscle weakness (233); Proximal lower limb muscle weakness (78); Foot dorsiflexor weakness (147)

Genes with this phenotype in their diseases (66):
- COA7 (cytochrome c oxidase assembly factor 7): spinocerebellar ataxia, autosomal recessive, with axonal neuropathy 3 (OMIM:618387, 1/1)
- RRM1 (ribonucleotide reductase catalytic subunit M1): progressive external ophthalmoplegia with mitochondrial dna deletions, autosomal recessive 6 (OMIM:620647, 4/5)
- POLG (DNA polymerase gamma, catalytic subunit): Autosomal dominant progressive external ophthalmoplegia (ORPHA:254892, frequent); progressive external ophthalmoplegia with mitochondrial DNA deletions, autosomal dominant 1 (OMIM:157640)
- TK2 (thymidine kinase 2): mitochondrial DNA depletion syndrome, myopathic form (OMIM:609560)
- ACTA1 (actin alpha 1, skeletal muscle): congenital myopathy 2a, typical, autosomal dominant (OMIM:161800); Childhood-onset nemaline myopathy (ORPHA:171439, frequent)
- LAMP2 (lysosome associated membrane protein 2): Danon disease (OMIM:300257, 1/2)
- CFL2 (cofilin 2): nemaline myopathy 7 (OMIM:610687, 2/2)
- PHYH (phytanoyl-CoA 2-hydroxylase): adult Refsum disease (OMIM:266500)
- TPM2 (tropomyosin 2): congenital myopathy 23 (OMIM:609285); Childhood-onset nemaline myopathy (ORPHA:171439, frequent)
- KIF1B (kinesin family member 1B): Charcot-Marie-Tooth disease type 2A1 (OMIM:118210)
- AR (androgen receptor): Kennedy disease (OMIM:313200)
- TRIP4 (thyroid hormone receptor interactor 4): Congenital muscular dystrophy-respiratory failure-skin abnormalities-joint hyperlaxity syndrome (ORPHA:486815, frequent)
- MTAP (methylthioadenosine phosphorylase): diaphyseal medullary stenosis-bone malignancy syndrome (OMIM:112250)
- PABPN1 (poly(A) binding protein nuclear 1): oculopharyngeal muscular dystrophy 1 (OMIM:164300)
- MFN2 (mitofusin 2): Charcot-Marie-Tooth disease type 2A2 (OMIM:609260); neuropathy, hereditary motor and sensory, type 6A (OMIM:601152)
- LMNA (lamin A/C): Emery-Dreifuss muscular dystrophy 2, autosomal dominant (OMIM:181350)
- SDHA (succinate dehydrogenase complex flavoprotein subunit A): neurodegeneration with ataxia and late-onset optic atrophy (OMIM:619259, 2/2)
- TIA1 (TIA1 cytotoxic granule associated RNA binding protein): amyotrophic lateral sclerosis 26 with or without frontotemporal dementia (OMIM:619133, 2/9)
- TBCK (TBC1 domain containing kinase): hypotonia, infantile, with psychomotor retardation and characteristic facies 3 (OMIM:616900, 10/10)
- POPDC1 (popeye domain cAMP effector 1): autosomal recessive limb-girdle muscular dystrophy type 2X (OMIM:616812, 1/3)
- POLG2 (DNA polymerase gamma 2, accessory subunit): Autosomal dominant progressive external ophthalmoplegia (ORPHA:254892, frequent); progressive external ophthalmoplegia with mitochondrial DNA deletions, autosomal dominant 4 (OMIM:610131)
- AMPD3 (adenosine monophosphate deaminase 3): Adenosine monophosphate deaminase deficiency (ORPHA:45, very frequent)
- KBTBD13 (kelch repeat and BTB domain containing 13): Childhood-onset nemaline myopathy (ORPHA:171439, frequent); nemaline myopathy 6 (OMIM:609273)
- DYM (dymeclin): Dyggve-Melchior-Clausen disease (ORPHA:239, frequent)
- VCP (valosin containing protein): inclusion body myopathy with Paget disease of bone and frontotemporal dementia type 1 (OMIM:167320); frontotemporal dementia and/or amyotrophic lateral sclerosis 6 (OMIM:613954, 1/9)
- PMP22 (peripheral myelin protein 22): Charcot-Marie-Tooth disease type 1E (OMIM:118300, 1/1); Charcot-Marie-Tooth disease type 1A (OMIM:118220)
- SCN4A (sodium voltage-gated channel alpha subunit 4): congenital myopathy 22A, classic (OMIM:620351, 5/5); congenital myopathy 22B (OMIM:620369, 4/10)
- PRX (periaxin): Charcot-Marie-Tooth disease type 4F (OMIM:614895)
- GDAP1 (ganglioside induced differentiation associated protein 1): Charcot-Marie-Tooth disease recessive intermediate A (OMIM:608340)
- ACOX1 (acyl-CoA oxidase 1): Mitchell syndrome (OMIM:618960)
- AMPD1 (adenosine monophosphate deaminase 1): Adenosine monophosphate deaminase deficiency (ORPHA:45, very frequent)
- GFAP (glial fibrillary acidic protein): Alexander disease type II (ORPHA:363722, frequent)
- MEGF10 (multiple EGF like domains 10): congenital myopathy 10B (OMIM:620249, 2/2)
- VPS13A (vacuolar protein sorting 13 homolog A): VPS13A-related neurodegenerative disease (OMIM:200150)
- SLC25A4 (solute carrier family 25 member 4): Autosomal dominant progressive external ophthalmoplegia (ORPHA:254892, frequent)
- RNASEH1 (ribonuclease H1): Adult-onset chronic progressive external ophthalmoplegia with mitochondrial myopathy (ORPHA:329336, very frequent)
- CCNF (cyclin F): frontotemporal dementia and/or amyotrophic lateral sclerosis 5 (OMIM:619141)
- SLC52A2 (solute carrier family 52 member 2): Brown-Vialetto-van Laere syndrome 2 (OMIM:614707)
- CHRNA1 (cholinergic receptor nicotinic alpha 1 subunit): myasthenic syndrome, congenital, 1B, fast-channel (OMIM:608930, 2/2)
- GUK1 (guanylate kinase 1): mitochondrial DNA depletion syndrome-21 (OMIM:621071, 4/4)
- ATP7B (ATPase copper transporting beta): Wilson disease (OMIM:277900, 1/1)
- RRM2B (ribonucleotide reductase regulatory TP53 inducible subunit M2B): Autosomal dominant progressive external ophthalmoplegia (ORPHA:254892, frequent); Adult-onset chronic progressive external ophthalmoplegia with mitochondrial myopathy (ORPHA:329336, very frequent)
- TWNK (twinkle mtDNA helicase): Autosomal dominant progressive external ophthalmoplegia (ORPHA:254892, frequent); progressive external ophthalmoplegia with mitochondrial DNA deletions, autosomal dominant 3 (OMIM:609286)
- NOTCH2NLC (notch 2 N-terminal like C): oculopharyngodistal myopathy 3 (OMIM:619473, 7/7)
- HNRNPA2B1 (heterogeneous nuclear ribonucleoprotein A2/B1): oculopharyngeal muscular dystrophy 2 (OMIM:620460, 1/1)
- PEX7 (peroxisomal biogenesis factor 7): adult Refsum disease (OMIM:266500)
- CD59 (CD59 molecule (CD59 blood group)): primary CD59 deficiency (OMIM:612300)
- NEB (nebulin): nemaline myopathy 2 (OMIM:256030); Childhood-onset nemaline myopathy (ORPHA:171439, frequent)
- PLOD1 (procollagen-lysine,2-oxoglutarate 5-dioxygenase 1): Kyphoscoliotic Ehlers-Danlos syndrome due to lysyl hydroxylase 1 deficiency (ORPHA:1900, occasional)
- SLC12A6 (solute carrier family 12 member 6): agenesis of the corpus callosum with peripheral neuropathy (OMIM:218000)
- TPM3 (tropomyosin 3): Childhood-onset nemaline myopathy (ORPHA:171439, frequent)
- COLQ (collagen like tail subunit of asymmetric acetylcholinesterase): congenital myasthenic syndrome 5 (OMIM:603034, 1/6)
- BTD (biotinidase): Biotinidase deficiency (ORPHA:79241, occasional)
- ALAD (aminolevulinate dehydratase): Porphyria due to ALA dehydratase deficiency (ORPHA:100924, occasional)
- CHRNB1 (cholinergic receptor nicotinic beta 1 subunit): congenital myasthenic syndrome 2A (OMIM:616313, 1/1)
- MYPN (myopalladin): Childhood-onset nemaline myopathy (ORPHA:171439, frequent)
- GAN (gigaxonin): Giant axonal neuropathy (ORPHA:643, occasional)
- MPZ (myelin protein zero): Charcot-Marie-Tooth disease type 1B (OMIM:118200)
- KLHL41 (kelch like family member 41): Childhood-onset nemaline myopathy (ORPHA:171439, frequent)
- IGHMBP2 (immunoglobulin mu DNA binding protein 2): autosomal recessive distal spinal muscular atrophy 1 (OMIM:604320)
- RFC4 (replication factor C subunit 4): Morimoto-Ryu-Malicdan neuromuscular syndrome (OMIM:621010, 1/1)
- DYNC1H1 (dynein cytoplasmic 1 heavy chain 1): Charcot-Marie-Tooth disease axonal type 2O (OMIM:614228)
- CHRNE (cholinergic receptor nicotinic epsilon subunit): congenital myasthenic syndrome 4A (OMIM:605809)
- GBA2 (glucosylceramidase beta 2): hereditary spastic paraplegia 46 (OMIM:614409)
- GAA (alpha glucosidase): glycogen storage disease II (OMIM:232300, 1/1)
- PYROXD1 (pyridine nucleotide-disulphide oxidoreductase domain 1): myofibrillar myopathy 8 (OMIM:617258, 9/9)

Genes in whose patients this phenotype was looked for and not seen (1):
- RAB3A : Spinocerebellar ataxia 52 (OMIM:621535, 0/6)

Further genes annotated to more specific terms (298):
KIF5A, PNPLA2, DNMT3B, SEPTIN9, EGR2, MUSK, HINT1, DNM2, CPOX, SPTAN1, SPTLC2, B4GALNT1, GNB2, GMPPB, RNF170, GABRA3, MT-ATP6, DDHD2, FLI1, TBCE, HMBS, FIG4, HK1, SYT2, TUBA4A,
SCYL1, CFAP410, PDGFB, PI4KA, FBLN5, ITGA7, PLP1, AKT1, GLE1, AFG3L2, FDX2, FDXR, COL6A1, DGUOK, EMD, TARDBP, FUS, KDM2B, HADHB, SBF1, SLC25A21, SLC33A1, LDB3, COL6A3, GIPC1,
YARS1, UNC13A, BICD2, MME, TFG, FKTN, SPART, SCN1A, EIF2B2, DYSF, PLIN4, PDXK, DCTN1, ABCD1, CAPN3, TERT, MCM3AP, UBQLN2, ERBB4, PIEZO2, VHL, NUP62, MTMR14, SLC5A6, NDC1,
SQSTM1, EXTL3, MORC2, DSTYK, MYF6, POMT1, LRSAM1, SMCHD1, BAP1, FLNC, NUTM2B-AS1, VWA1, POU3F4, SNUPN, VPS13D, CRPPA, DST, DNAJB2, CPT1C, SACS, ASAH1, SCYL2, COX20, CYP7B1, JPH1,
TTN, GALC, SMPX, ATP1A1, PRRT2, TNNT1, LBR, FRG1, SMARCE1, LPIN1, SMARCB1, NEFH, PTRHD1, TRPV4, MT-CO1, OBSCN, WASHC5, KLC4, SCO2, PRPH, HYCC1, MYOT, BSCL2, SELENON, SMN1,
PIGN, JAG2, HSPB8, OPTN, ATL1, BAG3, AIFM1, MB, EMILIN1, PNPLA6, SARDH, FGD4, MARS1, MRPS2, DMD, NEFL, HMGCR, GNE, ANO5, HACD1, ALDH18A1, DUX4, MTTP, NF1, SH3TC2,
DMXL2, ANXA11, SORD, PMP2, KCNJ10, HADHA, VMA21, CAPN1, DHTKD1, FHL1, TREM2, HEXB, MAPT, ATP5MC3, LAMA2, COX18, PPOX, CAV1, DES, NUP54, FBXO38, PIK3CA, CACNA1A, SUFU, KIF1A,
RETREG1, RASA1, COQ7, MTRFR, POPDC3, MLIP, TCAP, PDK3, LMOD3, PLEC, SGCG, MATR3, ACTN2, ATL3, MYH14, TDP1, TAF15, ITPR1, SPG7, SPG11, BIN1, MAP3K20, ABCD3, CACNA1S, TYMP,
EIF2B3, COX6A1, COL6A2, GJB1, ARHGAP19, NEK1, SIGMAR1, AP5Z1, HSPB1, GLT8D1, PNKP, LYST, RFXAP, SMO, L1CAM, SOD1, SPTLC1, ERGIC1, MYL2, INPP4A, CRYAB, FA2H, DUX4L1, WARS1, HSPD1,
ATP1A2, CHMP2B, PHKA1, GBF1, DAO, CYP27A1, RAB7A, ZFYVE26, GNB4, KY, RYR1, ERLIN2, KPNA3, PRNP, MYH7, ADSS1, IBA57, RILPL1, RNF31, FARS2, UBAP1, ADAR, ANG, VAPB, CHCHD10,
RTN2, INF2, MTHFR, REEP1, GARS1, DDHD1, SYNE1, GYG1, RAI1, TNR, LRP12, ORAI1, TBK1, HSPG2, HARS1, HSPB3, SBF2, SECISBP2, CADM3, TRIM32, AARS1, LIPE, SPAST, NIPA1, MT-CO3,
ATXN2, CCND1, TRAF7, COL12A1, LIG3, HNRNPA1, RAB3A, MPV17, SMN2, GNB1, POGLUT1, PRORP, FMR1, TMEM43, SYNE2, NDRG1, SPG21, JAG1, KARS1, NF2, COL25A1, PFN1, KCNJ18
